microRNA set: C2CD2L
Species: Homo sapiens
Database: miEAA, NPInter mature

microRNAs (4):
hsa-miR-4644, hsa-miR-4306, hsa-miR-24-2-5p, hsa-miR-185-3p
